Organism: Homo sapiens
Source: miEAA, miRTarBase mature

microRNAs (18):
hsa-miR-4685-3p hsa-miR-6734-3p hsa-miR-6832-3p hsa-miR-4518 hsa-miR-4268 hsa-miR-1178-3p hsa-miR-3934-3p hsa-miR-4287 hsa-miR-204-5p hsa-miR-4448 hsa-miR-6823-5p hsa-miR-6887-3p hsa-miR-3679-3p hsa-miR-3667-3p hsa-miR-6885-3p hsa-miR-211-5p hsa-miR-6772-3p hsa-miR-1266-5p

microRNA set: HTR1F
